# CHEMBL72511

Organism: Homo sapiens
Source: DSigDB
Evidence: Therapeutic Target Database

Inhibitor (5):
- TNF (tumor necrosis factor)
- ADAM17 (ADAM metallopeptidase domain 17)
- MMP13 (matrix metallopeptidase 13)
- MMP1 (matrix metallopeptidase 1)
- MMP3 (matrix metallopeptidase 3)
